GO term: foramen ovale closure
Species: Gallus gallus
Database: Gene Ontology annotations
Description: The morphogenetic process in which the foramen ovale closes after birth, to prevent blood flow between the right and left atria. In the fetal heart, the foramen ovale allows blood to enter the left atrium from the right atrium. Closure of the foramen ovale after birth stops this blood flow.
Identifier: GO:0035922
Synonyms: foramen ovale of heart closure
Parent terms: is a anatomical structure morphogenesis; part of cardiac septum morphogenesis
Aspect: biological process
Evidence codes: IEA electronic annotation

Genes annotated directly (1):
- TBX20 (T-box 20): involved in, IEA
